Organism: Dictyostelium discoideum
Source: Gene Ontology annotations
Aspect: molecular function
Evidence codes: IBA biological aspect of ancestor; IEA electronic annotation

Genes annotated directly (2):
- dhcA: enables, IEA; IBA
- hook (hook family protein): enables, IBA

GO term: dynein light intermediate chain binding
Binding to a light intermediate chain of the dynein complex.
Identifier: GO:0051959
Parent terms: is a protein binding
